Synaptic term: calcium ion binding involved in regulation of presynaptic cytosolic calcium levels
Species: Homo sapiens
Database: SynGO
GO term: GO:0099534

Annotated genes (2):
- CALB2 (calbindin 2): PMID 23273895 (intacttissue, 2photon, patchclamp, optical, knockout)
- CALB1 (calbindin 1): PMID 12691666 (intacttissue, generic, knockout)
